Organism: Danio rerio
Source: FishEnrichr library GO Biological Process 2018
Set type: genes annotated to a Gene Ontology biological process

Genes (51):
- acanb (aggrecan b)
- aldh1a2 (aldehyde dehydrogenase 1 family, member A2)
- anxa1a (annexin A1a)
- atp6v1e1b (ATPase H+ transporting V1 subunit E1b)
- axin1 (axin 1)
- chd4a (chromodomain helicase DNA binding protein 4a)
- cldn3d (claudin 3d)
- col1a1a (collagen, type I, alpha 1a)
- ctsba (cathepsin Ba)
- cxcl12a (C-X-C motif chemokine ligand 12a)
- erbb2 (erb-b2 receptor tyrosine kinase 2)
- erbb3b (erb-b2 receptor tyrosine kinase 3b)
- esco2 (establishment of sister chromatid cohesion N-acetyltransferase 2)
- fam53b (family with sequence similarity 53 member B)
- fgfr1a (fibroblast growth factor receptor 1a)
- fynb (FYN proto-oncogene, Src family tyrosine kinase b)
- gata3 (GATA binding protein 3)
- has2 (hyaluronan synthase 2)
- hdac1 (histone deacetylase 1)
- hoxc13a (homeobox C13a)
- hoxc13b (homeobox C13b)
- hspd1 (heat shock protein family D (Hsp60) member 1)
- igf1ra (insulin like growth factor 1a receptor)
- igf1rb (insulin like growth factor 1b receptor)
- igf2b (insulin like growth factor 2b)
- inhbaa (inhibin subunit beta Aa)
- jag1b (jagged canonical Notch ligand 1b)
- junbb (JunB proto-oncogene, AP-1 transcription factor subunit b)
- kdm6bb (lysine demethylase 6B b)
- krt5 (keratin 5)
- lef1 (lymphoid enhancer binding factor 1)
- lfng (LFNG O-fucosylpeptide 3-beta-N-acetylglucosaminyltransferase)
- lmo2 (LIM domain only 2 (rhombotin-like 1))
- mmp9 (matrix metallopeptidase 9)
- msx1b (muscle segment homeobox 1b)
- mta2 (metastasis associated 1 family, member 2)
- mtrex (Mtr4 exosome RNA helicase)
- notch1b (notch receptor 1b)
- nrg1 (neuregulin 1)
- plcg1 (phospholipase C, gamma 1)
- prdx5 (peroxiredoxin 5)
- prp
- scfd1 (sec1 family domain containing 1)
- serpinh1b (serpin peptidase inhibitor, clade H (heat shock protein 47), member 1b)
- smarca4a (SWI/SNF related BAF chromatin remodeling complex subunit ATPase 4a)
- sox2 (SRY-box transcription factor 2)
- tnfrsf1a (tumor necrosis factor receptor superfamily, member 1a)
- ttk (ttk protein kinase)
- vdac2 (voltage-dependent anion channel 2)
- vdac3 (voltage-dependent anion channel 3)
- yap1 (Yes1 associated transcriptional regulator)

Set: fin regeneration (GO:0031101)
